positive regulation of heart rate
Homo sapiens, Harmonizome dataset GO Biological Process Annotations

Any process that activates or increases the frequency or rate of heart contraction. (Gene Ontology, GO_0010460)

Link: http://amigo.geneontology.org/amigo/term/GO:0010460
Set type: biological process
Association: gene-biological process associations from curated gene annotations
Measurement: association by literature curation

Genes (20):
ADA ADM ADRA1A ADRA1B ADRB1 ATP2A2 AVPR1A EDN1 EDN2 EDN3 HEY2 HRC KCNQ1 NPPA PDE4D RYR2 SCN3B TACR3 TPM1 UTS2
